Organism: Mus musculus
Source: MSigDB 2026.2.Mm, Mammalian Phenotype Ontology

Members (19):
- Aldh1b1 (aldehyde dehydrogenase 1 family, member B1)
- Cacna1d (calcium channel, voltage-dependent, L type, alpha 1D subunit)
- Gcgr (glucagon receptor)
- Gdf11 (growth differentiation factor 11)
- Gt(ROSA)26Sor (gene trap ROSA 26, Philippe Soriano)
- Ildr2 (immunoglobulin-like domain containing receptor 2)
- Insm1 (insulinoma-associated 1)
- Mafb (MAF bZIP transcription factor B)
- Manf (mesencephalic astrocyte-derived neurotrophic factor)
- Nkx2-2 (NK2 homeobox 2)
- Onecut1 (one cut domain, family member 1)
- Pax6 (paired box 6)
- Pcsk2 (proprotein convertase subtilisin/kexin type 2)
- Pdx1 (pancreatic and duodenal homeobox 1)
- Sec23b (SEC23 homolog B, COPII coat complex component)
- Sel1l (sel-1 suppressor of lin-12-like (C. elegans))
- Syt13 (synaptotagmin XIII)
- Tle3 (transducin-like enhancer of split 3)
- Zfp800 (zinc finger protein 800)

Gene list: MP_ABNORMAL_ENDOCRINE_PANCREAS_DEVELOPMENT
anomaly in the formation of the smaller portion of the pancreas that secretes a number of hormones into the blood stream that are produced by the cells in the islets of Langerhans
Exact source: MP:0011932
